NOXRED1 (Homo sapiens): relations recorded in curated interaction databases

NOXRED1 interacts with MPZL1 (IntAct/BioGRID) [PMID 26186194, 28514442, 33961781].